GO term: transcription initiation at RNA polymerase II promoter
Species: Candida tropicalis MYA-3404
Database: Gene Ontology annotations
Description: A transcription initiation process that takes place at a RNA polymerase II gene promoter. Messenger RNAs (mRNA) genes, as well as some non-coding RNAs, are transcribed by RNA polymerase II.
Identifier: GO:0006367
Synonyms: transcription initiation from Pol II promoter; transcription initiation from RNA polymerase II promoter
Parent terms: is a DNA-templated transcription initiation; part of transcription by RNA polymerase II
Child terms with annotated genes: transcription initiation-coupled chromatin remodeling (2)
Aspect: biological process
Evidence codes: IEA electronic annotation

Genes annotated directly: acts upstream of or within, IEA (8):
- CTRG_00276 (transcription initiation factor IIA large subunit)
- CTRG_01089 (transcription factor IIF subunit)
- CTRG_01397 (TATA-binding protein-associated factor TAF7)
- CTRG_02619 (uncharacterized protein)
- CTRG_03347 (transcription factor TFIIE subunit)
- TBP1 (TATA-binding protein)
- TFG1 (transcription factor IIF subunit)
- TOA2 (transcription initiation factor IIA subunit gamma)

Further genes annotated to more specific terms (2):
NGG1, GCN5
